Organism: Homo sapiens
Source: Enrichr library Rare Diseases GeneRIF ARCHS4 Predictions
Set type: genes associated with a disease
Resource: https://www.ncbi.nlm.nih.gov/gene/about-generif

Genes (200):
NCKAP1L, TLR8, STAT6, FCER1G, MAN2B1, RASSF4, ARHGAP30, NCF4, TLR2, GPSM3, EMILIN2, ADA2, IFI30, ELF4, ARRB2, CYTH4, BCL3, CD4, UNC93B1, MX2, RIN3, HLA-DRB1, SIGLEC14, C1QC, SLC15A3,
GBP2, FGR, NFAM1, IL6R, MMP19, PLAUR, IRF9, SLC43A2, THEMIS2, MSC, GRN, SIGLEC9, PIK3R5, MPEG1, PILRA, IL1RN, CD300LB, HLA-A, ADGRE2, GPR84, CTSS, RELB, TAP1, CD68, ARHGAP27,
LILRB4, CFP, TFEB, IL17RA, CYTH1, ADAM8, NFKB1, CLEC7A, LAPTM5, CHST15, OGFR, SECTM1, PFKFB3, LILRB3, PLCB2, LILRB1, IFNGR2, GPR132, SLC2A6, C5AR1, TICAM1, LSP1, NCF1B, MGAT1, FCGR2B,
ACSL1, MYO9B, FCGR2C, CD274, CXCL16, CTSZ, TYROBP, ICAM1, EVI2B, AOAH, ITGAM, LILRA6, FMNL1, CD53, MYO1G, RAPGEF1, CHST11, AP5B1, RNF19B, RASSF5, CLEC4E, AQP9, HCK, CTSH, SPI1,
FCGRT, PTAFR, NCF2, SIGLEC1, TNFRSF14, VAV1, VASP, IRF1, EFHD2, SIRPA, TRAF1, PRKCD, NINJ1, CCR5, APOBR, RPS6KA1, HCLS1, CD163, SBNO2, HLA-E, ITGAX, LILRB2, C3AR1, CEBPB, CD14,
PIK3AP1, SLAMF7, TCIRG1, PTPRE, SUSD6, NFKBIE, IL10RA, C1QA, LGALS9, OGFRL1, CYBB, NOD2, PPP1R18, STX11, TNFRSF1B, PSAP, DOCK2, CSF2RB, STK40, AMPD3, CTSB, CSF1R, ALOX5, NCF1, IRF5,
TNFAIP2, PTPN6, WAS, ADCY7, STXBP2, NFKB2, CCRL2, ADGRE5, CD86, LCP2, LITAF, MYO1F, RELT, NADK, ELL, NCF1C, APBB1IP, TBXAS1, PLEKHO2, NPL, PLEKHO1, TOM1, DHX58, SQOR, PPM1M,
OSCAR, EHD1, LYN, HLA-B, ADORA2A, TYMP, LRRC25, SMAP2, VSIR, TRIM25, CCR1, CD40, ZC3H12A, FERMT3, WIPF1, GNAI2, GMIP, RHOG, TMEM127, TNIP1, CYBA, HK3, LCP1, ARAP1, EHBP1L1

Set: Guillain-Barre syndrome
